Gene set: UTERINE CERVIX
Species: Homo sapiens
Database: Enrichr library TISSUES Curated 2025
Set type: genes or proteins expressed in a tissue or cell type
Resource: https://tissues.jensenlab.org/Search

Genes (410):
MGP, MRPL15, PHF8, CHCHD3, PGAM5, KLF4, NUSAP1, TTC4, CAND1, SLC4A7, PAEP, FUBP3, PSMD1, PRICKLE2, FAM50B, KDM1B, MCM5, ARF1, MRPS11, TBL3, ZFYVE16, HOXC11, TXN2, KDELR3, ATG13,
EIF2D, LYSMD1, LARP4, MTCH2, ASB8, CXADR, SLC30A9, ATP6V1E2, POLR1E, GPR160, PLEKHM2, PRPF38A, DNAJC13, FANCA, NUP37, TMPRSS11B, BCL7B, ZSCAN21, ZNF747, BNIP3L, DNASE1L1, ZNF691, RAB10, SLC39A8, RAVER1,
SIRAL1, TBC1D22A, LOC112694756, PTPMT1, ISCA1, ELAVL1, CDK9, SRP14, GAS2L3, DCTD, ILK, TRMU, IFITM3, AAGAB, TRIP6, OGA, YIPF5, TENM4, KYNU, PYCR2, FICD, SH3GL1, ANP32E, INIP, GNB4,
UTP14A, SFXN1, COBL, ATXN7L3B, TOMM20, ACP6, ANAPC2, IFRD1, TARS1, BECN1, HOOK3, AQR, ASTN2, GRN, SIPA1, JTB, LACTB2, CIB1, IPO13, OPTN, KCNMB1, ACAD8, RIPOR1, ETFBKMT, FAM174C,
ZFYVE26, NKAP, GSTK1, ALDH3A1, GALP, TUBB4B, ACAD11, KRT17, ASL, SH3D19, CDK7, ATAD2, HRNR, ABHD17A, REXO2, LARP1, EPDR1, NSMCE2, KCMF1, NCBP2, CENPM, ZNF365, PLEK2, TIMP1, RPN1,
SLPI, SNAP23, ATP1A4, FTH1, ZNF558, IL17RB, GPATCH4, STARD9, PLEKHH2, HOXC10, SNW1, CNOT1, ARMC6, VDAC2, ANKRD9, BCAS3, CXXC1, ADGRF5, TMEM106C, COTL1, TTLL3, DPEP3, RNF40, SUB1, POLG2,
C2CD2, DDX49, ABHD4, MRPL3, ANXA3, ASB9, RIDA, AURKA, ATG2A, NONO, AP3B1, ZNF655, TMEM18, IFITM1, RNF223, TMEM234, MTIF3, ZNF622, GABPB2, ILF3, MTFR1L, TIPIN, ZNF174, CAPZA1, HEXD,
PSMB6, CYP4F12, ACTR5, IER3, VMAC, MTHFD1L, INTS3, PNPT1, PAX8, GATA3, MCM4, RNF113A, ALDH1L2, ANXA1, MCM6, JMJD1C, CDC42, TXNL4B, PUS10, RAP1GAP2, ACOT13, HNRNPA1, HDDC3, AVPI1, NFIB,
CYP1A1, PRPF19, MFSD11, SEC23B, GPS2, FAM89B, VIM, GPN2, SPOP, UGP2, TKFC, TOR1AIP1, A2ML1, TTC7A, SYDE1, ELP3, SGK1, DNAJC2, DBNL, H2BC12, UTP25, TRIM3, CARD14, RBM27, SUGT1,
CFAP70, TRIB3, ALS2CL, SLC25A6, NDUFB4, SUPT6H, IPO11, USP36, TP53BP1, FNBP4, SNAP47, SLC25A3, EAPP, LARP1B, TOR3A, ZC3H18, PARK7, SYAP1, PCGF6, SEPTIN8, JADE1, SGO1, TRPC4AP, RHOD, PDK4,
DROSHA, RPL10A, ZSCAN26, DDX56, GSDMC, CLK3, IFRD2, TCTN2, BRIX1, MAP7D3, SLC25A39, CSDE1, SLFN13, PRKG1, SLC39A2, PIGG, ZDHHC4, RNF149, COLGALT1, ANAPC5, BUD23, GLCCI1, NECTIN3, ZNF638, TTI1,
MTARC2, ISM2, PDPR, ZNF511, TSC22D4, ORC6, VPS29, PGM1, HMGB1, MCM7, CISD2, SF3A1, HINT1, NOP14, KIF20B, NACA, RB1, WASHC4, TSPAN3, ERP44, PDXDC1, HSF2BP, DYM, THAP6, IGFBP1,
TRMT13, RPL15, APH1A, ALPP, PABIR1, SSNA1, POM121C, RPLP0, BCDIN3D, TECR, HBS1L, CENPN, KANK2, ZNF416, SCAMP3, DCLRE1A, IL36RN, SBSN, MYC, ARHGAP21, RAB5A, TUT7, IMMT, SPCS1, LIMA1,
TNFRSF10B, POM121, S100A4, BAG1, VIRMA, NEK11, HAGH, PPP1R7, DNALI1, CD55, MARK3, CHMP2B, CALHM3, LY6K, STAT5A, FXR1, UBE2Q1, POLA2, SERPINB1, CARS1, PRSS23, COMMD4, YPEL5, CACTIN, NKAPD1,
MAPKAPK5, PPP5C, BORCS7, RPL22, RACK1, SBF2, POLR1D, DEK, TMEM42, ORMDL1, SH3BP2, PRKAR1B, FNDC3A, TGOLN2, CNPPD1, ANK3, KMT5C, PPP1R18, ZNF605, ELMO2, TRMT6, ANXA8L1, FBXL5, DEPTOR, SRSF7,
PTMA, NIBAN2, SSBP1, CDKN1B, DCTPP1, MCM3, FTO, AFG2B, BPIFB1, RGS5, GTF3C1, CHMP4B, PTGR1, DCAF7, SACK1F, CDC42EP3, EIF3L, ERGIC2, ABCF3, KAT5, TTYH2, FBXW5, SH2D3C, ZBTB45, GALE,
TAF1D, ZNF57, VPS51, RIMKLB, VWA5A, CNPY3, IER5, KRT18, ARHGAP17, MTHFD2
